protein-containing complex
Dictyostelium discoideum, Gene Ontology annotations

A stable assembly of two or more macromolecules, i.e. proteins, nucleic acids, carbohydrates or lipids, in which at least one component is a protein and the constituent parts function together.

Identifier: GO:0032991
Synonyms: macromolecular complex; macromolecule complex; protein containing complex
Parent terms: is a cellular_component
Child terms with annotated genes: HIR complex (2); condensin complex (10); origin recognition complex (6); gamma-tubulin complex (4); inner kinetochore (1); outer kinetochore (5); Prp19 complex (13); DNA replication factor C complex (5); transcription regulator complex (84); proteasome regulatory particle (22); eukaryotic translation initiation factor 2 complex (5); eukaryotic translation initiation factor 3 complex (14); eukaryotic translation elongation factor 1 complex (3); nascent polypeptide-associated complex (2); microtubule associated complex (26); Arp2/3 protein complex (7); cohesin complex (4); F-actin capping protein complex (2); proteasome activator complex (1); proteasome regulatory particle, base subcomplex (10); proteasome regulatory particle, lid subcomplex (12); prefoldin complex (6); myosin complex (18); methionyl glutamyl tRNA synthetase complex (2); translation release factor complex (2); proteasome core complex, beta-subunit complex (8); proteasome accessory complex (23); nucleocytoplasmic transport complex (5); SCAR complex (5); Ndc80 complex (3); Rad17 RFC-like complex (1); filamentous actin (10); mismatch repair complex (7); piccolo histone acetyltransferase complex (1); protein-DNA complex (40); DNA recombinase mediator complex (4); CAF-1 complex (5); TSC1-TSC2 complex (2); exomer complex (1); Sid2-Mob1 complex (3); Seh1-associated complex (7); ESCRT complex (14); MCM complex (8); signaling receptor complex (6); RAVE complex (2); Ski complex (3); ASAP complex (2); GATOR2 complex (1); WASH complex (6); ER membrane insertion complex (3); FAR/SIP/STRIPAK complex (3); glycoprotein complex (4); Shu complex (2); R2TP complex (2); protein complex involved in cell adhesion (14); membrane protein complex (306); mitochondrial protein-containing complex (76); respiratory chain complex (53); vesicle tethering complex (49); Sm-like protein family complex (57)
Aspect: cellular component
Further genes annotated only to more specific terms: 1773
Evidence codes: IBA biological aspect of ancestor; IDA direct assay; IEA electronic annotation

Genes annotated directly (14):
- DDB_G0272600 (RING zinc finger-containing protein): part of, IDA PMID:39059394
- psmE3 (proteasome activator 28 subunit): part of, IDA PMID:19411624
- DDB_G0275889 (hypothetical protein): part of, IDA PMID:39059394
- DDB_G0288643 (hypothetical protein): part of, IBA
- rps4 (40S ribosomal protein S4): part of, IDA PMID:22363460
- DDB_G0279509 (hypothetical protein): part of, IDA PMID:39059394
- hspD (heat shock protein Hsp90 family protein): part of, IBA
- DDB_G0281809 (RapGAP/RanGAP domain-containing protein): part of, IDA PMID:38888895
- DDB_G0284825 (RapGAP/RanGAP domain-containing protein): part of, IDA PMID:38888895
- aprA (PhoPQ-activated pathogenicity-related protein): part of, IDA PMID:16176950
- pldB (phospholipase D1): part of, IDA PMID:21531871
- paxB (hypothetical protein): part of, IDA PMID:21531871
- DDB_G0273951 (RING zinc finger-containing protein): part of, IDA PMID:39059394
- DDB_G0283369 (regulator of chromosome condensation domain-containing protein): part of, IDA PMID:39059394

Genes annotated directly: part of, IEA (9):
ascc3, DDB_G0291926, gluS, mcm5, mcm6, mybP, pppA, rfc3, wdr61
